UT-SCC-14 cell
Homo sapiens, Enrichr library Tissue Protein Expression from ProteomicsDB

Set type: proteins with high abundance in a cell line or tissue by mass spectrometry
Resource: https://www.proteomicsdb.org/

Genes (301):
ABCA3, ACSM4, ACVR2A, AHNAK2, AHSA1, AIG1, ALG12, ALG6, AMIGO1, AMPD1, ANO5, ANXA2P2, ARAF, ATP2C1, AUP1, AZI2, BAZ1A, BBS10, BEND2, BEST4, BMP4, BMPR2, BTBD19, C15orf61, C1QL1,
C3P1, C9orf163, CACNA1F, CASTOR3P, CCDC138, CCNB1IP1, CCNE2, CCNJL, CD180, CDCA8, CDH10, CDKN3, CDYL2, CEACAM20, CFAP251, CIP2A, CLCN6, CLRN2, CNBD1, CNOT1, CNTF, COG3, CORIN, CSTL1, CXorf58,
CXXC4, CYP1B1, CYP2A13, DCLRE1B, DDX11L8, DGAT1, DHX36, DLX1, DNAAF5, DNAJC3, DOP1B, DUS4L, DUSP13B, DUSP18, DUSP7, DYNLT4, EBF3, ECI1, EFCAB11, EID1, EID2, EMCN, EPHA3, EPHA7, ERMN,
ERV3-1, ESPNL, ETV4, FANCA, FANCG, FAU, FBXO15, FGF21, FRMD3, GADD45B, GCNT2, GFRAL, GJD2, GPANK1, GPR137B, GPR55, GRK1, GRK3, GRM8, GTF2B, HEATR5B, HEATR6, HLA-H, HOXC12, HOXC13,
IFNGR2, IGHV4OR15-8, IKBKE, IL33R, INSC, INVS, IQGAP3, ITGB4, ITM2B, JAG2, KCMF1, KCNA2, KDELR2, KIF16B, KLHL13, KLHL18, KLHL20, KNTC1, KPNA2, KRT15, KRT31, KRT33A, KRT33B, KRT35, KRT37,
KRT6B, KRT75, KRT83, KRT85, KRT86, KRTAP11-1, KRTAP13-2, KTN1, LAMA1, LAMA3, LAMB3, LAMC2, LANCL2, LILRA1, LRFN3, LRP1, LRRC34, LRRC55, LSM14A, MAGEA11, MAGEB1, MAGEB10, MAGEB6, MAGEE2, MAP1A,
MAP3K11, MAP3K2, MAP3K4, MAP4K2, MAP4K5, MDS2, MELK, MFRP, MFSD12, MKX, MLST8, MMD2, MMP14, MMP28, MRTO4, MYOD1, MZT2A, NACA4P, NANOGNB, NARF, NAT9, NCAPD3, NDUFA8, NIPSNAP2, NKX6-3,
NLK, NPAS1, NXF1, OAS2, OR2AT4, OR5AC2, OR7D4, OSBPL3, OSR2, P4HA1, PAPPA, PCDHGA2, PCSK4, PDE7A, PER3, PET117, PEX7, PFAS, PGBD2, PHETA2, PIP5KL1, PLA2G4F, PLAG1, PLEKHN1, PLK3,
PLPP6, PORCN, PPP1R27, PPP3R2, PRECSIT, PRKAB2, PROP1, PRSS53, PSME4, PTAR1, PTTG3P, RASGEF1C, RASGRP4, RB1, RBM46, RFC1, RIN1, RNF187, ROM1, RORC, RPAP1, RPS6KA4, SACK1A, SACK1D, SACS,
SAMD11, SCD, SCD5, SCN1B, SEC24A, SEC24B, SHC2, SHD, SIK3, SLC1A2, SLC25A41, SLC2A11, SLC35A2, SLC35E1, SLC38A5, SLC39A13, SLC44A3, SLC47A2, SNAI3, SOX8, SP9, SPG11, SPSB1, SRD5A3, SRP68,
STARD6, STK16, SYNGAP1, TAS1R3, TAS2R38, TCERG1L, TELO2, TGFBR2, THADA, THAP8, THBD, TMEM101, TMEM14A, TMEM161A, TMEM229B, TMEM240, TMEM268, TRIM23, TRPC7, TSPAN10, TTLL1, TTLL3, TUBGCP3, TYW2, UBIAD1,
UTP20, VMP1, WDR53, WFS1, WLS, WTAP, ZAN, ZBTB41, ZEB1, ZFAND2A, ZFYVE26, ZMAT3, ZNF124, ZNF140, ZNF146, ZNF222, ZNF285, ZNF311, ZNF404, ZNF524, ZNF597, ZNF616, ZNF695, ZNF813, ZNF839,
ZXDC
